LINC00842
Homo sapiens, miEAA, NPInter mature

microRNAs (15):
- hsa-miR-1224-3p
- hsa-miR-378a-5p
- hsa-miR-665
- hsa-miR-199a-5p
- hsa-miR-378b
- hsa-miR-378h
- hsa-miR-378c
- hsa-miR-378i
- hsa-miR-335-3p
- hsa-miR-422a
- hsa-miR-378d
- hsa-miR-378f
- hsa-miR-1197
- hsa-miR-199b-5p
- hsa-miR-378e
